Organism: Dictyostelium discoideum
Source: Gene Ontology annotations
Aspect: biological process
Evidence codes: IEA electronic annotation

Genes annotated directly (2):
- cda (cytidine deaminase): involved in, IEA
- purD (phosphoribosylamine-glycine ligase): involved in, IEA

Further genes annotated to more specific terms (190):
acaA, accA, acgA, acly, acrA, acsA, ada, adi1, adk, adkA, adkB, allB1, allB2, amdA, aprt, aslA-1, atp1, atp5b, atp5C1, atp5D, atp5e, atp5O, atp6, atp9, ctps,
dak, DDB_G0268036, DDB_G0268136, DDB_G0268194, DDB_G0268360, DDB_G0269046, DDB_G0269678, DDB_G0270184, DDB_G0271376, DDB_G0272048, DDB_G0272224, DDB_G0272484, DDB_G0274871, DDB_G0275179, DDB_G0275181, DDB_G0276321, DDB_G0276337, DDB_G0279053, DDB_G0280831, DDB_G0281523, DDB_G0281789, DDB_G0282603, DDB_G0282611, DDB_G0282955, DDB_G0283015,
DDB_G0283309, DDB_G0283951, DDB_G0284915, DDB_G0285525, DDB_G0285539, DDB_G0286085, DDB_G0286507, DDB_G0286603, DDB_G0286691, DDB_G0287985, DDB_G0288039, DDB_G0288465, DDB_G0288723, DDB_G0288757, DDB_G0288981, DDB_G0289081, DDB_G0289551, DDB_G0290089, DDB_G0290401, DDB_G0290799, DDB_G0291478, DDB_G0292442, DDB_G0292458, DDB_G0292546, DDB_G0292666,
DDB_G0293580, dgk, dtymk, dut, enoA, enoB, fba, fpgt, g6pd-1, g6pd-2, gcA, gcdh, ggtA, glk, gmd, gmkA, gna1, gnd, gnpda1, gpdA, gpi, gpmA, guaA, guaB, guaD,
haao, hddc2, hgsA, hmgA, hmgB, hprT, idhC, idhM, itpa, iunH, kmo, kynu, mcfO, mdhA, mdhB, mdhC, midA, mmsdh, mpgA, mpgB, mpi, mvd, mvk, nadsyn1, naprt,
ndkC-1, ndkC-2, ndkM, parG, pde7, pdhA, pdhB, pdhC, pdhX, pdsA, pfkA, pgkA, pgl, pgmB, pmmA, pmmB, ppcdc, prsA, prsB, prsC, purA, purB, purC/E, purF, purH,
purL, purN, pyd1, pyd2, pyk, pyr1-3, pyr4, pyr56, pyrK, qprt, rpe, rpiA, sahA, scsA, scsB, scsC, sgcA, snfA, tal, tgds, thfA, thyA, thyB, tkt-1, tkt-2,
tpiA, uap1, udkA, udkB, udkC, udkD, udpA, udpB, ugpB, uox, uppA, uprt, vatA, vatB, xdh

GO term: nucleobase-containing small molecule metabolic process
The cellular chemical reactions and pathways involving a nucleobase-containing small molecule: a nucleobase, a nucleoside, or a nucleotide.
Identifier: GO:0055086
Synonyms: nucleobase, nucleoside and nucleotide metabolism
Parent terms: is a nucleobase-containing compound metabolic process; is a small molecule metabolic process
Child terms with annotated genes: nucleoside phosphate metabolic process (168); nucleobase metabolic process (23); nucleoside metabolic process (22); nucleobase-containing small molecule interconversion (2); nucleobase-containing small molecule biosynthetic process (12); nucleobase-containing small molecule catabolic process (8)
